GO term: adult behavior
Species: Drosophila melanogaster
Database: Gene Ontology annotations
Description: Behavior in a fully developed and mature organism.
Identifier: GO:0030534
Synonyms: adult behavioral response to stimulus; adult behaviour; adult behavioural response to stimulus
Parent terms: is a behavior
Child terms with annotated genes: adult feeding behavior (14); adult locomotory behavior (80); behavioral response to nicotine (1); behavioral response to cocaine (9); behavioral response to ethanol (57); behavioral response to ether (2)
Aspect: biological process
Evidence codes: IBA biological aspect of ancestor; IMP mutant phenotype

Genes annotated directly (5):
- Nrx-1 (Neurexin 1): involved in, IBA
- Sema2a (Semaphorin 2a): involved in, IMP PMID:8269517
- homer (homer): involved in, IMP PMID:11784787
- ort (ora transientless): involved in, IMP PMID:12745634
- Adar (Adenosine deaminase acting on RNA): involved in, IMP PMID:10966106

Further genes annotated to more specific terms (150):
AcCoAS acj6 Adh Agpat2 Akap200 amn apt Arf6 Arfip Atat Atpalpha Bacc ben bigmax brp BTBD9 btv cac CASK caz ccb CCKLR-17D1 CCKLR-17D3 Cdk5 Cdk5alpha
CG17734 cher Cirl Clk Crz CrzR cyc DAT dati dco DCX-EMAP dila dj-1beta dlg1 Dnaaf5 dnc DopEcR dpn dpr9 Dsk Dysb Eaat1 eag Eb1 ebo
Egfr EndoU ey Fas2 fh Fitm Fmr1 FMRFa FMRFaR Galphaq Galphas Gba1a Gba1b Gbs-70E Gclm geko Gem2 Gem3 Gpdh1 Gpo1 Gr43a hang hiw hppy iav
Itpr Jhe Kdm3 Kdm5 klg kra Marf mbm Mgat1 moody Ms MsR1 MsR2 mtt mura na nAChRalpha7 nan Nf1 ninaE Nlg2 Nmdar1 NO66 norpA oc
Orco ovo park per Pka-R2 Plc21C ple Poxn Pp1-87B pum pxb rho rig rl rogdi rut S scb SERCA Sh shakB shep Shmt sim Sirt1
SLC5A11 sm sNPF SP spas spi Spn27A Syn tay Tbh TBPH Tdc1 Tdc2 TfAP-2 Tk to Trhn Trpgamma tutl twz vap Vrp1 vsg wfs1 Zip42C.1
